Organism: Caenorhabditis elegans
Source: WormEnrichr library GO Biological Process 2018
Set type: genes annotated to a Gene Ontology biological process

Genes (9):
slc-25A10, sulp-1, sulp-2, sulp-3, sulp-4, sulp-5, sulp-6, sulp-7, sulp-8

Gene set: sulfate transport (GO:0008272)
